ELF5 (Homo sapiens): relations recorded in curated interaction databases

ELF5 interacts with ACTR2 (IntAct/BioGRID) [PMID 21988832]; ARID1A (IntAct/BioGRID) [PMID 35140242]; ARID1B (IntAct/BioGRID) [PMID 35140242]; ARID2 (IntAct/BioGRID) [PMID 35140242]; BCL7C (IntAct/BioGRID) [PMID 35140242]; BRD7 (IntAct/BioGRID) [PMID 35140242]; CRBN (BioGRID) [PMID 33470442]; DPF1 (IntAct/BioGRID) [PMID 35140242]; DPF2 (IntAct/BioGRID) [PMID 35140242]; E2F6 (IntAct/BioGRID) [PMID 35140242]; EHMT1 (IntAct/BioGRID) [PMID 35140242]; EP300 (BioGRID) [PMID 33742100]; FLOT1 (IntAct/BioGRID) [PMID 35140242]; FLOT2 (IntAct/BioGRID) [PMID 35140242]; FRZB (IntAct/BioGRID) [PMID 21900206]; GLRX2 (IntAct/BioGRID) [PMID 32296183]; KDM6A (IntAct/BioGRID) [PMID 35140242]; KMT2C (IntAct/BioGRID) [PMID 35140242]; KMT2D (IntAct/BioGRID) [PMID 35140242]; MIDEAS (IntAct/BioGRID) [PMID 35140242]; NFE2 (IntAct/BioGRID) [PMID 20211142]; NFE2L2 (IntAct/BioGRID) [PMID 32911434]; NKX2-5 (IntAct/BioGRID) [PMID 35140242]; NRIP2 (IntAct/BioGRID) [PMID 21988832]; PAXIP1 (IntAct/BioGRID) [PMID 35140242].
ELF5 interacts with PBRM1 (IntAct/BioGRID) [PMID 35140242]; QDPR (BioGRID) [PMID 33961781]; RPS15A (IntAct/BioGRID/HPRD) [PMID 16189514]; SATB1 (IntAct/BioGRID) [PMID 35140242]; SATB2 (IntAct/BioGRID) [PMID 35140242]; SIRT6 (IntAct/BioGRID/HPRD) [PMID 16189514, 33742100]; SMARCA2 (IntAct/BioGRID) [PMID 35140242]; SMARCD1 (IntAct/BioGRID) [PMID 35140242]; SMARCD2 (IntAct/BioGRID) [PMID 35140242]; SS18 (IntAct/BioGRID) [PMID 35140242]; SS18L1 (IntAct/BioGRID) [PMID 20211142]; SSBP1 (IntAct/BioGRID) [PMID 35140242]; SSX2 (BioGRID) [PMID 35140242]; SSX2B (BioGRID) [PMID 35140242]; TBL1Y (IntAct/BioGRID) [PMID 35140242]; TLE1 (IntAct/BioGRID) [PMID 35140242]; TLE5 (IntAct/BioGRID) [PMID 35140242]; TRIM24 (IntAct/BioGRID) [PMID 35140242]; TRIM33 (IntAct/BioGRID) [PMID 35140242]; UBQLN4 (IntAct/BioGRID/HPRD) [PMID 16713569]; WIZ (IntAct/BioGRID) [PMID 35140242]; ZNF281 (IntAct/BioGRID) [PMID 35140242]; ZNF512B (IntAct/BioGRID) [PMID 35140242]; ZNF644 (IntAct/BioGRID) [PMID 35140242].